# Kidney Function - Descending Limb of the Loop of Henle

Organism: Homo sapiens
Source: SMPDB, Enrichment Map gene sets

Genes (1):
AQP1

Identifier: SMP0121009
